# positive regulation of glutamate neurotransmitter secretion in response to membrane depolarization (GO:0061646)

Organism: Homo sapiens
Source: miEAA, GO Annotations indirect mature

microRNAs (18):
hsa-miR-769-5p hsa-miR-4789-3p hsa-miR-5011-5p hsa-miR-4677-5p hsa-miR-6864-3p hsa-miR-656-3p hsa-miR-3672 hsa-miR-26b-5p hsa-miR-22-5p hsa-miR-4786-5p hsa-miR-5582-5p hsa-miR-124-3p hsa-miR-186-5p hsa-miR-2116-5p hsa-miR-377-3p hsa-miR-526b-5p hsa-miR-190a-3p hsa-miR-8485
